Transcription factor: BAZ2B (bromodomain adjacent to zinc finger domain 2B)
Species: Homo sapiens
Database: ChEA3 tissue library, innate immunity
Content: genes co-expressed with the factor in samples of this tissue

Co-expressed genes (300):
TNRC6B, AKAP9, ZNF292, TTBK2, ZNF445, ZNF148, FER, KMT2A, ZC3H6, CHD6, ATRX, SBF2, ANKRD12, PDS5B, HECTD4, BOD1L1, CLASP1, PPP1R12B, FTO, MBD5, NF1, BRD10, SCAI, BCLAF3, KAT6B,
TTC17, ZMYM2, SCRN3, DPY19L3, ZNF91, MAN1A2, ZFP14, PHIP, NSD3, CPLANE1, APC, TMEM106B, ZNF558, UBN2, AGO3, SREK1, PNISR, ANKRD26, MINDY2, PHF3, AP3B2, KMT2C, ARID4A, RGS17, DDX6,
GOLGB1, IFT81, SHANK2, TBL1XR1, ZC3H14, UBE3A, DYNC2I1, HACE1, ZNF605, PTBP2, USP48, ZFP30, RUNDC3B, ZNF638, CEP97, SETD2, DOCK7, ZNF677, STK33, OGA, PCNX4, GTF2IRD2B, TTLL7, CASC3, NEGR1,
TAOK1, ZNF264, FAM199X, CLCC1, CC2D2A, CELF2, ARB2A, TAFA2, ERC1, PCDHA4, KLF7, MIGA1, ZKSCAN1, HLTF, SPAST, GJC1, ARHGEF9, HELZ, RSBN1, DMTF1, XKR4, ZNF714, DISP2, EIF4G3, ZNF160,
MAGI2, CCDC85C, GARRE1, LNPK, PAAF1, RSF1, SEPTIN7, DZIP3, MTA3, KBTBD6, CNTNAP3B, SMARCC2, KIAA1143, YLPM1, BLTP1, PLCB1, SMC5, TPR, C12orf76, DDHD2, CSMD2, PCMTD2, MATR3, PSIP1, SULT1C4,
PM20D2, BDP1, LRRC49, ARGLU1, KDM3B, IFT38, USP47, ANGPT1, SLC7A14, NUDT3, MYO16, PPIG, AGO1, AFF3, SLC30A9, KDM5B, SNAPC3, RRAGB, TNRC6C, CCDC90B, DPY19L4, SENP2, PHF20L1, ZMYM4, ZC3H13,
CECR2, ZNF471, GABRG3, USP54, TMTC2, AS3MT, HERC1, ZRANB1, TP53BP1, KIAA1958, WDR35, ZNF644, LRIG2, WDR17, TNKS, GOLM2, SAMD8, PPP1R12A, SLC25A36, KAT6A, RP11-382A20.3, SYNJ2BP, AKAP11, ZNF248, TTC3,
IPMK, SANBR, FAM117B, ARID4B, ZNF606, SMC3, PHC3, PJA2, MYT1L, FRRS1L, DYNC2LI1, GABRB3, RPRD1A, CCDC191, MTX3, FAM234B, RABGAP1, KDM3A, CELSR3, CDH8, ARL10, ADCY2, AGTPBP1, DIPK2A, ZNF532,
FBXO21, SCD5, NDST3, CLCN3, TUNAR, PREPL, JHY, CHD7, ARHGAP12, GPRASP3, NTRK3, LDLRAD4, CACNG8, ABI2, SLC12A2, SHPRH, SPECC1L, LRRC37BP1, ZNF512, ATCAY, RBMS3, DAAM1, CEP290, OBSL1, CFL2,
LSM14A, CHRNA7, RPGRIP1L, KLHDC2, KLHL7, NKAPD1, PHF14, CEP63, TMEM8B, CLASP2, KIAA1549, MSI2, RCN2, INTU, LIPG, ZNF568, SCHIP1, GPR173, KIF5B, RO60, SPATA6, ZBTB18, IFT54, DYNC1LI2, NUDCD2,
FAM161A, MBTD1, DHX40, KIF27, FBXO3, CANX, ZNF37BP, MRTFB, FAM227A, DENND5B, PNN, CCDC112, WNK3, PCDH15, FBXO11, DOK6, MACF1, SRCIN1, ZNF470, ANKRD50, HUNK, KIF3A, IFT172, TOP2B, DPYSL2,
ARK2C, SPTBN1, VMA21, SIPA1L2, ZNF529, C17orf75, ZNF300, PTPN13, JMY, TNRC6A, CASD1, SYT5, SRGAP3, MBOAT2, PPP2R5E, HMGN1, SOCS7, KLF12, RERE, DNAJC18, NFIB, MIB1, HNRNPDL, LSAMP, B3GALT1
